CREM 20920259 ChIP-Seq GC1-SPG Mouse (part 2 of 2)
Mus musculus, Enrichr library ChEA 2022

Study: PMID:20920259
Set type: target genes near binding peaks of a transcription factor in ChIP experiments
Resource: https://maayanlab.cloud/chea3/

Genes, continued:
Tmem82, Mafg, Tssc4, Jup, Vhl, Smarca2, Rcc1, Adora3, Nck2, Sp8, Sall3, Rev3l, Fbxl18, Phax, Actn4, Ddx59, Ankrd10, Zyg11b, Gk5, Eps8, G2e3, Twf1, Rabepk, Eif5b, Dusp4,
Kctd13, Crk, Fbxw2, Setd6, Spg7, Mbip, Snx4, Pbx3, Pcnp, Nucleolin, Paxip1, Larp7, Ate1, Sesn1, Nacad, Zc3h13, Cript, Cdh2, Mtbp, Scrn3, Actr10, Akna, Pds5b, Gtf2f2, Polr3e,
Wdr70, Sumo3, Asns, Mitd1, Atxn1l, Usp25, Tmtc3, Patz1, Ssh2, Snapc2, Vkorc1l1, Tex2, Ficd, Nagpa, Fam81a, Sdhc, Zfr, Riok2, Odf2l, Smap1, Zbtb38, Stt3a, Pfas, Asf1b, Eef1d,
Ppp2cb, Atxn1, Ttc32, Tmem80, Mcm10, Igf2bp2, Ankrd28, Eif4ebp2, Mafk, Sppl3, Tollip, Osbpl9, Arfip1, Cdc42bpb, Fbxl5, Xrcc3, Bend6, Tfb1m, Moap1, Ckap4, Phlpp1, Psmd5, Hhex, Ppfibp1, Dhx15,
Mcm5, Phf12, Rictor, Kdm4c, Plag1, Bclaf1, Rnf14, Necap1, Rnf10, Mylip, Coq7, Zfp37, Rprd1b, Clns1a, Picalm, Bmp2k, Trap1, Ola1, Rab11a, Ddx54, Cyb5b, Sympk, Kat5, Akap9, Adar,
Bambi, Ints10, Eif3a, Ccdc62, Tgfbrap1, Ccdc91, Macrod2, Gpatch3, Gpatch8, Tuba8, Gse1, Ptcd1, Yipf2, Rcbtb2, Zcchc14, Vps18, Prmt5, Cdk2ap2, Opn3, Spesp1, Lonrf1, Prmt3, Arl8a, Wdr89, Sstr2,
Rnf4, Ehd4, Fbxl22, Msh4, Spata20, Ccne2, Xpa, Ppid, Tbc1d24, Fbxl2, Tut1, Agtrap, Herpud2, Hadh, Hoxc10, Stau1, Pard6b, Lpgat1, Iqsec1, Gtf2f1, Aldh7a1, Farp2, Gde1, Cndp2, Pwp2,
Guf1, Rrp7a, Tdg, Hsd17b7, Syt14, Map2k7, Cspp1, Txndc17, Mettl6, Rps3a1, Arhgap21, Pigw, Cdc42bpa, Lats1, Ahdc1, Dusp10, Polr3h, Cbfb, Anapc5, Tdrd5, Osbp2, Rsph1, Zbtb1, Znrf3, Rxfp2,
Gemin5, Clk3, Nudt16, Smchd1, Immp2l, Mbtps1, Zc3h7a, Abcc1, Rexo1, Arcn1, Lcmt1, Nmnat3, Terf1, Znhit2, Ergic2, Elac2, Taf5l, Lsm4, Rrp1, Snx9, Stip1, Fbxl3, Fdft1, Zfp41, Emg1,
Bbs2, Larp4, Mapk8, Rab11fip3, Klf4, Nup210l, Rab11fip5, Chmp2a, Zc3hav1, Fbxo28, Glul, Tacc3, Klhl26, Arpc2, Csnk1g3, Rpl7, Impdh1, Snip1, Nkiras1, Wbp2, Bod1, Mrpl55, Bag4, Ybx2, Cep76,
Actr3b, Tusc3, E4f1, Vac14, Dap3, Fut2, Srebf2, Fbxw4, Rassf3, Camkk1, Slc35a1, Plaa, Dusp18, Fmr1, Slc15a4, Paip2b, Paqr9, Elfn1, Rad23b, Hsdl1, Sack1g, Gpr153, Rsrc2, Ahcyl2, Ppa2,
Btbd9, Tc2n, Tbc1d9b, Hmgb4, Gtf2i, Tob1, Pten, Kctd6, Peg3, Fdx1, Mrpl38, Cnot1, Ddx51, Siral2, Arrdc3, Top2b, Pik3r2, Tspan5, Rpe, Zkscan2, Itpkc, Slc39a1, Apba1, Upf2, Trim44,
Dis3, Dgat1, Ell, Spon1, Ahi1, Nol9, Camta1, Spty2d1, Mak, Mrpl50, Dmrtc2, Pdik1l, Lin7c, Skap2, Tmem120a, Rad23a, Wdr53, Dis3l, Trappc6b, Hnrnph1, Psmg1, Nap1l1, Polr2a, Cops7a, Il17d,
Kcng4, Cltc, Prmt1, Ptpn9, Sdf2l1, Dock7, Fahd2a, Ubxn2a, Pih1d2, Snapc5, Coq10b, Sort1, Dnajb4, Atp1a1, Cdc20, Plagl2, Sin3a, Gata2, Ezr, Hagh, Hdhd3, Tex10, Rnf181, Ccdc15, Ano10,
Klhl22, Stom, Cnot8, Esrra, Hnrnpa0, Nphp1, Snrpb, Smg6, Efnb2, Map3k10, Lbr, Ttll3, Galnt1, Eif2b2, Sphk2, Scyl1, Zwint, Secisbp2, Ring1, Gab2, Dffb, Irx2, Slc39a8, Hipk3, Tmf1,
Syf2, Kdm3b, Aspdh, Htatsf1, Frat2, Smarcc2, Vars2, Kctd10, Nisch, Rnf11, Gstm5, Uba52, Nfe2l1, Alg11, Rbm12, Exo1, Rpn2, Exosc8, Zpbp, Api5, Nln, Ldha, Abtb1, Atad2b, Fam117b,
Pdlim5, Fscn1, Ing1, Tmpo, Mmgt1, Atxn7, Nop56, Golph3, Magohb, Ctnnbip1, Atp8a1, Lpcat4, Mboat2, Lrriq3, N4bp2l2, Kctd5, Mthfsd, Zfyve16, Rock1, Mrps34, Mysm1, Tnpo3, Psmd8, Rab18, Ccdc34, Galnt3,
Terf2ip, Pknox1, Rhobtb3, Pnpo, Atp1b3, Pi4k2b, Rcc2, Maf1, Cacna2d4, Acap3, Fem1c, Nudt6, Hic2, Aldoa, Dusp2, Dnttip1, Pphln1, Ppan, Ganab, Bbs5, Nt5c2, Tbl3, Nipsnap3a, Rere, Rcl1,
Clk4, Psat1, Btg2, Rala, Slc16a12, Rabl2, Tmem151a, Ybx1, Stag3, Thap11, Gnpat, Arl5b, Gtf2h5, Snn, Pdlim1, Capn11, Clp1, Chgb, Gng7, Acrbp, Golga1, Myof, Pim1, Elf2, Elovl5,
Izumo1, Dennd4b, Plekhm2, Katnal1, Prim2, Snrpg, Caprin1, Xpo7, Pih1d1, Tmem120b, Phldb1, Prpf8, Mier2, Hsp90aa1, Sumo1, Atp6v0a2, Clasp2, Leng8, Rtn4, Wdr37, Nop14, Wwtr1, Ttc21b, Tjp2, Ttbk2, Ttk,
Arl13b, Cabin1, Kif1b, Ranbp3, Vps33a, Zw10, Tmem183a, Rab24, Mrpl41, Oaz3, Btaf1, Nup62, Unc13b, Proca1, Slc39a3, Prkag2, Tax1bp1, Ggnbp2, Tfip11, Syngr1, Klhl25, Psen2, Pja1, Rce1, Rbpj,
Cox4i1, Ireb2, Wasf1, Ltb, Ubap2l, Ckap2l, Pknox2, Blm, Crkl, Nmt2, Dpm1, Ing2, Cisd1, Cap1, Mrpl40, Dnajc27, Arid4a, Snrnp70, Sacs, Rplp2, Srrd, N4bp2, Snapc1, Mxra8, Unc50,
Gga1, Osbpl8, Klf6, Ccdc158, Slc16a5, Atp9b, Osr1, Cdh22, Rbm25, Rcor3, Hnrnpr, Zfyve28, Raly, Cldn14, Mapre1, Rbmxl2, Xrcc6, Eny2, Slc35f5, Dlg4, Ccdc124, Rasal2, Fip1l1, Cbl, Il4i1,
Nsun4, Fkbp14, Limk1, Aprt, Rpl26, Supt6, Nfya, Rnf185, Cnot10, Pou4f1, Ercc2, Zscan20, Ttc39c, Mapkapk5, Sec61a2, Dnajb12, Tmem131, Spop, Cdkn1c, Tnpo1, Srebf1, Trim45, Rbbp6, Gmps, Hspa2,
Pef1, Serinc1, Cebpb, Vps25, Cops2, Tsen54, Btbd1, Bcl6, Cpeb2, Tmem106c, Sik2, Trak2, Slc25a21, Supt4a, Rnf138, Ndel1, Ublcp1, Brpf1, Gys1, Notch2, Socs7, Scn8a, Mdh1, Snap29, Fkbp2,
Usp36, Zbtb12, Rab3d, Higd2a, Ube2t, Tsen2, Iws1, Acly, Plk3, Fbxo7, Cfl1, Adipor2, Pink1, Cnot6, Plod3, Rbm15, Inpp5a, Etv2, Tpm4, Tyw2, Atxn2, Nup155, Slc30a4, Clk1, Wdr74,
Pkp4, Smcr8, Atpaf1, Polk, Hint3, Ung, Hps5, Ube2h, Lrrc14, Upf1, Acbd5, Tmem214, B3galnt2, Atad1, Rtn4rl2, Adh5, Ndufv1, Ube2f, Senp3, Golga7, Cttnbp2nl, Rnf19b, Rpl23, Ulk4, Iqce,
Txndc11, Sgip1, Wdr27, Rpl29, Atxn2l, Fbxo39, Hmgn1, Pebp1, Smo, Abcc10, Gjd3, Nampt, Fgfr1, Atp2c1, Rps3, Uqcrfs1, Dcaf15, Ipp, Gosr2, Zfand5, Ccng2, Ube3c, Vapa, Ncoa3, Sertad2,
Atoh8, Tacc1, Man2a1, Ipo7, Tmem185b, Gsk3b, Fam168b, Ppp3r1, Trpm7, Ccm2, Ube2e2, Cwf19l1, Ccny, Mink1, Gna11, Fam114a2, Lap3, Tbc1d5, Slc25a37, Mllt10, Prpf38a, Rfxap, Jmjd1c, Hdac1, Nr6a1,
Fpgs, Cndp1, Otub1, Dact3, Hexim1, Ppp5c, Cggbp1, Reln, Nsmce4a, Adcy9, Fancf, Rps20, Mknk2, Glg1, Mta3, Sub1, Kif21b, Pde8a, Nubp2, Edem3, Ttc3, Grb2, Ube2b, Ebna1bp2, Cdc73,
Arhgap17, Got1, Angel1, Lipg, Vps13a, Lnx2, Tube1, Sfpq, Mrps18b, Cdkl5, Ccdc14, Slc25a36, Fth1, Aplp2, Gpsm3, Tex101, Prdm4, Arf6, Arfgef2, Gtf2b, Trpv4, Lmbrd1, Utp15, Wrnip1, Supv3l1,
Hmgn2, Cdkl2, Ndufa5, Cit, Dhdds, Trappc6a, Sgsm1, Yaf2, Papola, Clstn1, Ppm1e, Hgs, Grin1, Hspe1, Hbp1, Pcbp1, Ccnd3, Wdr91, Jarid2, Lamp1, Cdyl, Kcna7, Elmo1, Nipa2, Dennd1a, Golga4,
Rbm6, Prdx1, Ranbp17, Dmtn, Sod2, Spata17, Incenp, Myo10, Clic4, Btbd6, Amd1, Stk35, Klhl11, Prpf3, Snx11, Bag1, Fam124b, Khdrbs1, Smc5, Crtc1, Ssb, Lrfn4, Klhl21, Tmc7, Atp2b1,
Cep250, Sec16a, Tmco1, Klf16, Rbl1, Rpl6, Tmem208, Psmd1, Spdya, Pttg1ip, Prkab1, Ypel3, Rnf2, Tmem167b, Nf2, Ykt6, Ddit3, Acsl6, Pitx2, Lmx1a, Chn1, Foxo1, Gsr, Aptx, Rspry1,
Zc3h4, Slc39a14, Tm2d2, L3mbtl3, Nat14, Polr3k, Rnf19a, Rfwd3, Syvn1, Nubpl, Kcna3, Rpl38, Lancl2, Cdh6, Rasip1, Nckipsd, Tulp2, Impa2, Yy2, Tnks, Klc1, Tmem200a, Usp15, Rai1, Id2,
Nfatc1, Gng4, Ccpg1, Kcnc1, Mgll, Atp6v0c, Xpo4, Coq2, Atl2, Timm44, Vdac3, Smarcad1, Ext1, Dusp23, Sltm, E2f7, Mrpl16, Srxn1, Fgfr1op2, Agps, Brms1, Brms1l, Hnrnpk, Tmem64, Lrch4, Grpel1,
Slc44a1, Wiz, Sp3, Csrnp3, Ezh2, Arrb2, Dnajb5, Bahd1, Fbxo44, Wac, Abcf2, Dazap1, Optn, Sos1, Dhx9, Gnao1, Ssr4, Qtgal, Myo5b, Abcc5, Eif5a2, Mrps23, Gabarapl1, Abhd5, Plekhf1,
Ppm1d, Ncoa5, Kdm2a, Kdm3a, Ttll9, Dhx40, Ryr1, Atp6v1b2, Ldlrap1, Capn10, Eif4h, Auh, Uba2, Tomm40, Cftr, Slc5a3, Asrgl1, Dnajc21, Sema3b, Uxs1, Slc30a9, Ap3b1, Ddx24, Lysmd3, Fads2, Keap1,
Ilkap, Serf2, Mex3d, Llph, Xpnpep3, Ppp2r1b, Sik1, Rps16, Pcbp2, Atp6v0d1, Arfgap2, Dag1, Zmiz2, Esco1, Zfx, Steap2, Pom121, Lsm11, Cadm4, Unc45b, Crebzf, Pwwp2b, Ube3a, Lrrc58, Fastkd2,
Epb41l4b, Socs1, Ggta1, Hspa1l, Begain, Emd, Oscp1, Pole4, Cox7a2l, Mex3c, Fry, Poln, Rpl3, Rmnd5a, Clcn3, Fbxw9, Clint1, Rtn3, Thap1, Kif2b, Nfic, Rad18, Gp5, Pdzrn3, Zbtb48,
Calm3, Dennd4a, Cbfa2t2, Hadhb, Sh3bgrl2, Hhipl1, Las1l, Snrnp35, Tpd52l2, Suds3, Igf2bp3, Imp3, Lig3, Zbtb41, Tbcel, Tmprss4, Pygo2, Tex264, Abl2, Galntl5, Pacrgl, Arap2, Pgbd5, Mtfr1, Yipf6, Atp2a2,
Msh2, Asphd1, Paqr3, Dap, Dusp1, Arih1, Pcgf3, Itsn2, Dpy19l3, Atp6v1c1, Slc10a3, Ambra1, Srp14, Mtmr3, Ccdc59, Slc25a28, Snap91, Slc9a8, Wdr41, Chsy1, Hsdl2, Appbp2, Eefsec, Mphosph8, Baz2b,
Sin3b, Ankrd54, Dmwd, Rest, Snf8, Itfg2, Cerk, Trim24, Nfkbib, Ribc1, Ctnnd2, Pou2f1, Kit, Rangap1, Birc2, Fosl2, Vma12, Ip6k1, Zswim5, Copb1, Ercc5, Soat1, Rap2b, Kbtbd11, Yipf4,
Daxx, Sae1, Mxd4, Bag5, Sec61a1, Kdm6b, Spcs3, Mlf1, Gphn, Ttll7, Tmem70, Crmp1, Rnf34, Dnpep, Gapvd1, Spata3, Rnf17, Agap3, Rfx1, Fam169a, Rad51c, Pcdhb12, Zfand2b, Kif17, Nkx6-1,
Adcy2, Fchsd2, Polr2k, Kdm4b, Cilp2, Ormdl3, Spire2, Tpt1, Tns1, Pcdhga12, Zc3h15, Aspm, Plrg1, Vezf1, Xab2, Areg, Dact1, Dcaf10, Denr, Dmxl2, Bysl, Tpst1, Heca, Rfng, Abhd12,
Gabarap, Ttc14, Sap18, Dazap2, Scg2, Rccd1, Lrpprc, Hmgb2, Gabpb1, Ccar1, Atp11b, Ccnyl1, Mmel1, Nkrf, Lrp6, Hsph1, Rab11b, Usp12, Rprml, Nck1, Foxk2, Nrbp1, Nhlrc1, Fndc3a, Otud6b,
Rnf103, Alms1, Nbn, Dnajb9, Prpf40a, Snai3, Nek11, Gbf1, Ankrd53, Acox3, Dyrk1b, Patl1, Rbm46, Drc8, Klrg2, Baiap2l1, Ptprf, Rc3h1, Mipol1, Zc3h10, Sorcs3, Arl4d, Arl6, Ntn5, Uvrag, Gmnn,
Gnb5, Sc5d, Calm1, Xpot, Nudt2, Kif11, Ube2k, Sec23b, Stag1, Ubxn1, Dusp5, Uchl5, Cic, Elavl3, Sgk3, Sertad4, Ttll5, Slc6a17, Setd2, Ilf2, Kif3b, Smarcc1, Nudt19, Rnft1, Epn1,
Oaz2, Fbxo31, Fam50a, Lrrc51, Dnajc11, Mul1, Scara5, Vcp, Ddx28, Eapp, Efcab3, Zranb2, Rasgef1b, Vps54, Spsb2, Slc35c1, Asf1a, Ect2, Irak3, Lmln, Morn3, Prickle1, Fam131a, Map1lc3b, Pogz,
Hdhd2, Otud5, Lifr, Uhrf2, Cep135, Ubac1, Tmem41b, Ypel5, Aebp2, Gmds, Enpp5, Sqstm1, Snrpc, Ddx17, Ppp2r5a, Snrpd2, Trim59, Cdk4, Sil1, Btg1, Rmnd1, Agpat2, Sertad1, Akirin1, Lrrc47,
Adnp2, Zbtb24, Reep6, Rab28, Arfgef1, Brca2, Iqcf1, Adamts3, Slc25a46, Smarce1, Ythdc2, Psmd11, Slc18a2, Ubxn8, Snx21, Ndufv2, Man1a2, Strn4, Rps6ka1, Mrps24, Ccdc117, Slc36a4, Cdk5rap3, Ube2v1, Kcnc3,
Aasdh, Pik3r4, Cul3, Copz2, Zbed3, Tcea2, Tulp3, Ankzf1, Rpl13, Traf4, Kazald1, Csrnp1, Tspyl5, Onecut1, Trim42, Morf4l1, Cnbp, Eif4e2, Cct5, Wdr5b, Ahctf1, Kti12, Polr2b, Esyt2, Thnsl1,
Nrxn2, Setd1a, Thoc1, Edc3, Dolpp1, Utp18, Dclre1b, Mov10l1, Fyttd1, Fus, Dnajc13, Onecut3, Mkln1, Pdlim3, Pomp, Ctnna3, Hsf5, Gorasp1, Lemd2, Matr3, Tomm22, Sft2d1, Ap2b1, Adrm1, Cyth2,
Immp1l, Dmap1, Alg8, Rnf111, Sap30, Zswim1, Cops4, Cox11, Dnajb11, Crip2, Ube2w, Gnl3, Pi4k2a, Clstn2, Arhgap28, Abhd3, Armc8, Kcnab2, Cse1l, Kpna3, Usp2, En2, C1d, Mttp, Snx18,
Adnp, Cebpd, Sh3bp5l, Tdrd1, Stim1, Ddx46, Arhgap12, Cdr2, Haus5, Hint1, Tnpo2, Ube2j2, Mecr, Zdhhc23, Klf9, Slc38a10, Iqck, Scrt2, Taf2, Tef, Tpm3, Piga, Erlin1, Ociad1, Dctpp1,
Hnrnph3, B4galt5, Pik3ip1, Mcm6, Zpbp2, Cgrrf1, Rab5b, Tecr, Rundc3b, Plekhm1, Dcun1d5, Atpaf2, Trpm4, Nup205, Rfc3, Elovl6, Hoxd3, Mesp1, Fbll1, Sox30, Spata2, Spaca1, Dnm1, Rbbp8, Med9,
Dnajc7, Asb17, Casd1, Rbbp7, Cyp24a1, Mlec, Ddx19b, Nipbl, Pcbd2, Pdhb, Cstf2t, Kbtbd8, Plcg1, Usp14, Ss18l1, Tfam, Rfk, Atg3, Adat3, Svop, Rc3h2, Klf3, Ckb, Otud3, E2f5,
Rnf32, Pcdh10, Prkrip1, Mast2, Adrb3, Cyyr1, Dock2, Zfand3, Mtrr, Scyl2, Fam178b, Nt5dc3, Rbm22, Arg2, Ptcd2, Atxn7l3, Brf2, Nap1l4, B4galt1, Bet1l, Ceacam16, Nras, Spry1, Pax5, Cops5,
Far1, Prpf31, Gpr137, Gpam, Ptov1, Sema4c, Bcl3, Lsm14a, Taf10, Ppp1r11, Gpr84, Sh2b1, Snx8, Srpk1, Arhgef12, P2rx4, Slc67a2, Zfyve27, Tctn3, Nolc1, Trmt2a, Ndst2, Aff4, Ssr3, Sp1,
Zhx1, Tm9sf2, Dhcr24, Ikbkb, Rbm8a, Dlst, Tm9sf4, Atxn10, Mtf1, Dynll1, Egr1, Xpr1, Ipo9, Abi2, Rpl18a, Cpsf6, Gfer, Zdhhc20, Parp11, Fkbp5, Polb, Dstn, Cd55, Zbtb44, Artn,
Tcf7l2, Pdcd4, Ptprs, Ino80, Vps8, Rab10, Arhgef7, Ssrp1, Snrpf, Mcoln1, Lsm14b, Mcts2, Tssk6, Dynll2, Rps24, Acaa2, Mettl9, Rraga, Ncapg2, Mpzl3, Peli1, Pcmtd1, Asxl1, Mapk3, Rab5a,
Arv1, Prkag1, Madd, Ndufa7, Creb3l2, Eif2b1, Hsf2, Tac4, Nbea, Ddost, Kctd20, Shq1, Iscu, Timm13, Dnajc3, Rtn4rl1, Cpeb3, Pdha2, Wtip, Cox8a, Pkn2, Kdelr3, Lancl1, Pick1, She,
Ankrd13c, Ccnt2, Msh6, Hnrnpf, Fbxo30, Coro1c, Gdap2, Nudt9, Zbp1, Eif3j1, Abcf1, Rbm15b, Mcm2, Mrpl12, Abcf3, Tnni3, Ptbp2, Spag5, Socs5, Cacna1h, Eif3b, Twsg1, Atxn3, Tmem218, U2af1,
Klhl7, Gprc5b, Mrps17, Wdsub1, Gcc1, Rpl36al, Zdhhc17, Azin1, Wnk1, Mrpl45, Rrbp1, Zdhhc21, Rpl5, Arhgef11, Mcfd2, Eps15l1, Cenpp, Cxxc1, Mat2a, Gps2, Brf1, Sav1, Tipin, Gtpbp4, Faim,
Mllt3, Pogk, Drg1, Chuk, Sfxn3, Slc22a5, Klf17, Rnf168, Ncor1, Foxo6, Chd1, Kdelr2, Zbtb7a, Npas1, Bud31, Nfkb2, Pofut4, Tcp11l2, Atp13a3, Pnpla1, Ptpmt1, Rapgef6, Derl1, Homer1, Sh3glb1,
Nfia, Fndc3b, Yes1, Rps13, Shc1, Pcif1, Gpsm1, Ermp1, Pkd2, Prkd2, Zmpste24, Slc41a1, Snai1, Rpl34, Cep57, Mcph1, Fbl, Plcxd1, Mxd1, Mreg, Wdfy2, Anp32e, Mtdh, Paip2, Ap2m1, Rheb,
Pum1, Akt2, Dtymk, Fhad1, Entpd6, Mga, Ywhae, Bmpr1a, Klb, Dnajc25, Tysnd1, Siah2, Cyp1b1, Eef2, Csrnp2, Epm2a, Id4, Reep5, Sec14l1, Gas2l1, Fxr1, Kif18a, Plxna2, Pafah1b3, Adad1,
Fasn, Ccdc17, Nkain1, Rpl18, Ogdh, Mbd3, Mdh2, Usp16, Nfil3, Suox, Pgd, Nub1, Cyb5r4, Aktip, Flywch1, Dtl, Klhdc3, Rexo2, Bicc1, Grin2d, Pex10, Slc45a1, P4ha1, Thap7, Mtmr12,
Nagk, Hivep1, Hdac2, Wwox, Ptma, Eed, Slc25a1, Ncan, Chd2, Rnf24, Rnf144a, Lyn, Nup133, Taf11, Afg3l2, Lcmt2, Ints2, Sh3gl1, Txnrd1, Pxn, Mboat7, Rpp14, Tmem198, Sestd1, Apbb2,
Eif4a3, Aig1, Sez6l, Uggt2, Sos2, Exosc7, Tmem191, Cmklr1, Vma22, Esrrb, Meaf6, Napa, Rab22a, Fbf1, Zmiz1, Adsl, Med29, Med27, Ezh1, Rpl27a, Kpna2, Tsc22d2, Scmh1, Dpf2, Ep400, Rasd2,
Galnt7, Nek2, Gsk3a, Memo1, Tle1, Npc2, Herpud1, Yy1, Ric8b, Bsn, Dync1li2, Atxn7l2, Tsga10, Fech, Loxl3, Smarca4, Raver1, Ppp2r1a, Rps11, Slain2, Mapk1, Zdhhc1, Fbxo47, Pabpc1, Arhgap1,
Igsf3, Matk, Smurf1, Seh1l, Pex5, Nefh, Dtnbp1, Chek1, Manf, Spats2, Bcap31, Fmnl3, Dennd4c, Dctn4, Ccno, Calr, Pcdha2, Scfd2, Brdt, Med21, Syt11, Spin1, Rbm3, Ankrd33b, Usp22,
Zfat, Fzr1, Dsn1, Zdhhc4, Hnrnpd, Cpeb1, Rnf115, Map4k3, Ankrd11, Hsp90ab1, Pdcd7, Tmem165, Ptpru, Brd2, Eml4, Ubap1, Hey2, Ss18, Gabpb2, Brd9, Abca5, Nudt4, Usp3, Rai14, Cd164,
Zc3h14, Camta2, Dcaf5, Pacsin2, Eri3, Lrrc61, Sh2b3, Stil, Dyrk1a, Rpl21, Psd2, Uck2, Rhof, Ppp2ca, Tspan3, Arpc3, Hdlbp, Map2k2, Nfat5, Arhgef10, Kifc1, Pnrc1, Tigd5, Klhdc9, Dcp2,
Csnk1a1, Tmem88, Prss12, Suv39h1, Plbd1, Ippk, Atg16l1, Stx17, Hinfp, Trnt1, Zc3h3, Stk16, Pdxp, Ptprg, Sash1, Tanc2, Shisa3, Tcp11, Neo1, Ppp1cb, Impdh2, Ubl3, Agpat5, Klhl17, Rps29,
Elf1, Lrba, Barhl2, Saxo6, Nhp2, Mcm4, Aggf1, Gmcl1, Pacs2, Frmd5, Arpc4, Letmd1, Dido1, Copg2, Mif4gd, Rdx, Rpp38, Pitpna, Pura, Sycp1, Lamc3, Trim11, Ndrg4, Uap1, Parn,
Prkcsh, Xrcc1, Unc13a, Zmynd8, Dnm2, Rab5c, Rbm38, Fbxo33, Brca1, Dkkl1, Cep55, Ltv1, Klhl24, Osbp, Gpr108, Radil, Prkar2b, Hgsnat, Nudc, Slc25a25, Pabpn1, Ush2a, Smn1, Xk, Zbtb43,
Ormdl2, Smc3, Tomm20, Mmd, Scyl3, Fez2, Tram2, Ahr, Abce1, Maff, Hnrnpul2, Creld1, Lmnb1, Rbm42, Fam78a, Atg10, Ipo5, Rabif, Dcaf8, Vcpip1, Hnrnph2, Enah, Sdhaf1, Klhl18, Eif3k,
Hspa4, Arnt, Sir2l1, Rnf214, Spag6, Ropn1l, Srm, Suv39h2, Eif1b, Zfr2, Pelo, Bbs7, Ddx42, Apba2, Rimbp2, Hyou1, Nasp, Med13l, Arglu1, Fosb, Bcdin3d, Appl1, Cab39, Ube2v2, Uck1,
Ssx2ip, Ugcg, St6galnac3, Dbr1, Pias4, Ppp1r7, Clmn, Capn8, Fgfrl1, Nav2, Sod1, Dda1, Slc19a2, Etv5, Dennd3, Fbxo11, Arb2a, Mapk10, Ndufaf4, Ube2z, Rfx2, Rad51ap1, Tle4, Cmas, Sidt2, Cby1,
Fam120a, Senp5, Traf5, Usp49, Alkbh3, Tbrg4, Mycbpap, Atg5, Phf1, Trabd, Atg4b, Actl6a, Tmem147, Ell2, Bach1, Plxnb1, Hipk2, Bcl7b, Abcc4, Senp8, Dicer1, Amz1, Rcbtb1, Ranbp9, Tfdp1,
Crybb2, Sec24d, Pitpnm1, Tmem97, Sgcb, Actr5, Larp1, Ust, Cdh13, Dgat2, Cdyl2, Ubap2, Ngly1, Apc, Tnip2, Lipe, Syne2, Psmc3ip, Sgsm2, Mafa, Strap, Arl2bp, Dzip3, Smndc1, Med26,
Rfc1, Rad21, Gdpd1, Tmem87b, Luc7l2, Tyw1, Os9, Maml1, Tbp, Mpdu1, Hmgxb4, Nptn, Exd1, Cct2, Tusc1, Aimp2, Tuba4a, Ep300, Tecpr1, Ptpra, Stox2, Nvl, Mapk8ip3, Supt16, Flcn,
Qrich1, Rab43, Stt3b, Gal3st3, Fam107b, Tbc1d22a, Ptpn4, Ebag9, Zbtb46, Baiap2, Arpc1a, Cep68, Hhip, Atl3, Foxc1, Hmox2, Rnf41, Sec63, Scamp1, Ndufs3, Socs3, Pgam1, Ttpal, Dusp7, Plk4,
Kif5c, Sulf2, Cops3, Ube2m, Fbxw11, Nphp3, Paics, Pgp, Fstl4, Chmp4b, Nsmce1, Irak1bp1, Slc17a7, Sncaip, Wdr36, Ch25h, Dr1, Osgin2, Myb, Sdk2, Lrwd1, Dgcr2, Mcm8, Kpnb1, Acin1,
Gsg1, Ica1l, Stk32c, Rybp, Foxn2, Pim3, Tbcc, Leng9, Thumpd1, Nsfl1c, Mak16, Sesn2, Epn2, Ndufb2, Hey1, Zcchc3, Sec62, Ttc1, Jph1, Psmc3, Phlpp2, Npm3, Heg1, Fam167a, Clip1,
Ntn3, Pgrmc2, Ndufa10, Ctr9, Ythdf3, Pmaip1, Pdrg1, Csnk1g1, Rgs12, Cdk5, Ccna1, Nsmce2, Slc30a5, Acadsb, Tal1, Ufsp2, Exosc3, Rpl22l1, Sult4a1, Eif4enif1, Cct4, Nbeal1, Hhat, Cltb, Cnot12,
Sec22a, Gdi2, Bsdc1, Dusp16, Park7, Trnau1ap, Sart1, Aftph, Calu, Khsrp, Hip1, Rps19, Bcap29, Ccdc88c, Tarbp1, Cdca2, Kdg4, Ssu72, Aurka, Amz2, Pank4, Pparg, Mthfd2, Add3, Usp7,
Tsn, Map1lc3a, Slc3a2, Reps1, Pafah1b2, B4galt3, Eif3d, Trhde, Dars2, Cct6b, Srp9, Elavl2, Maged1, Actr8, Syt17, Myo6, Cdc14b, Dnajb1, Vwa3a, Arl2, Fyco1, Rufy3, Nfx1, Rnf139, Usp33, Sh3yl1,
Yif1b, Ilf3, Slc7a1, Emilin2, Hexim2, Taf12, Hic1, Abl1, Polr3d, Actr6, Eif2b4, Ncaph, Rogdi, Nup98, Ppp1r12c, Scube1, Ccdc40, Dapk3, Ehmt2, Gabarapl2, Alkbh5, Polr1c, Vamp4, Gprasp1, Prpf6,
Rptor, Aif1, Rbm27, D2hgdh, Lhx2, Fam13b, Ghitm, Tnrc6c, Dennd5a, Gpr3, Mrpl15, Tnp2, Ddx6, Hirip3, Ppia, Tbl2, Nudcd2, Irf2bp1, Smyd2, Wasl, Fam184a, Nol7, Rnf13, Rpl30, Pak4,
Gem, Pfn3, Fstl3, Nfatc3, Ints8, Tbc1d20, Lpcat1, Ace, Gjc2, Slc25a33, Pcf11, Arl4a, Hsd17b12, Ttbk1, Sugt1, Fcho2, Zbtb34, Grsf1, Cfap184, Crat, Gapdh, Shc2, Spag17, Ppif, Dscam
